# PMC8802454-13046 2022 2252 MOESM4 ESM.xlsx-down T Vs C-Unnamed 1

Organism: Homo sapiens
Source: Enrichr library Rummagene signatures
Set type: gene sets mined from supplementary tables of open-access papers
Resource: https://rummagene.com/

Labelled down (1596):
RAB1A, SMARCA1, SNX16, GLMN, ZNF605, HAUS8, RIBC2, NHLRC3, ZNF708, WDR89, DOCK10, FANCA, MYSM1, SMIM30, ARL5A, FIGN, CEP162, PNPLA8, ITGB3BP, SREK1IP1, POLK, NDC80, ESCO1, ZNF208, XRCC4,
USP45, THUMPD1, ROCK2, DCAF12L2, SNAI2, RAD51, AADAT, ZNF878, KIF18A, TRIM6, TCERG1, ZNF268, TPM1, DSG2, HHIP, SLFN11, FBXL3, LTA4H, SEMA3A, ZNF718, CPA4, MCM7, MAP3K2, OMA1, TPRKB,
RAD51AP1, C2CD5, HSPA8, HELLS, ZNF638, TENM1, AOPEP, CCDC112, EXO1, VDAC1, EIF1AY, TFAM, CISD1, DERA, MYBL1, BMP4, ACSL4, RMI2, UBR1, CCDC14, ZNF146, SNAI1, UBE2D1, SMARCAD1, SH3BGRL,
CGB3, NDFIP2, UBE2W, ATP5MF, RRM2, RWDD3, UBR7, CHIC1, HSPD1, RPAP3, GPRC5A, HIPK2, BLTP3B, GNPTAB, TUT7, MIB1, PYGO1, TSPAN13, APOBEC3B, ZNF292, ASF1B, MND1, ARB2A, ARSK, PON2,
TMX1, MAP9, MCM5, RAD21, IGIP, ZNF284, ETNK1, HSP90B2P, HCFC2, NEK7, CBX1, S100A2, IVNS1ABP, CLK4, SUZ12, FIGNL1, CDC7, DDB2, LYRM7, SNRPE, TRMT1L, ANKRD26, SMC1A, ZNF728, MINPP1,
MTERF3, GM2A, SANBR, SPCS3, STXBP3, PCNA, TMEM14A, ZNF367, ANP32E, MYH10, NUP153, ARMC1, MRPL50, NAPEPLD, DST, ACADM, IBTK, PMEPA1, MIER1, ETAA1, SNX14, FSBP, ADAMTS9, PAICS, COG6,
DKK1, HSPH1, INSYN2B, FAM161A, LXN, SKAP2, POMP, SNRPD1, PTGES3, SMC6, BRCA2, CALM3, SNX10, FAM171B, PTPN4, GLS, THOC3, ATL2, NIPBL, CRYBG3, AP1S2, SDF2L1, RBM45, REEP3, RFC4,
WRN, GNB4, MBNL2, SNAPC1, AASDH, GOLGB1, SYT15, SLC41A2, MFAP5, FXR1, OAT, PCDHB14, ODF2L, SYT15B, MTERF1, PRELID3B, CASD1, RNF217, NPAT, MED23, IPMK, NPY4R2, MEIOC, IPO7, ZNF471,
MELK, XRN1, NIF3L1, RSF1, TWF1, ZNF449, ZNF852, WDR75, FGFR1OP2, NPHP3, SUCLA2, SEC23A, RND3, TRPC1, TRIP13, VPS4B, ZGRF1, CD164, MIS18BP1, ZWILCH, TXNDC16, SLBP, ABHD3, DNAJB4, ZNF880,
U2SURP, CHORDC1, SSB, PSMC6, BRIX1, NIPSNAP3A, CPOX, UGT1A6, MTREX, MED21, STXBP4, NOL8, SYCP2, OSTF1, ASCC3, UBE2V2, ITGB8, YOD1, ZDBF2, ZCCHC10, SEC62, ABHD10, MOB1B, UGGT2, RBM12B,
RUMY3, BRCA1, APOBEC3H, HESX1, SPOPL, BBOF1, OPA1, KITLG, SUB1, TOPORS, CDK1, SRPX, GNRH1, MAP3K8, KATNAL1, SYNJ2BP, DYNC2LI1, KIF21A, AKAP9, ARL14, SETX, FKBP14, BIVM, LRRCC1, E2F2,
CDCA7, ABCD3, CWF19L2, PIK3R4, REEP1, WWTR1, ANXA1, CETN2, KIFAP3, EDEM3, LRRN1, KTN1, HAUS6, CD2AP, CLOCK, SGMS2, PREX2, VPS13C, HMGB2, HSPA1B, ZNF354C, ARL5B, GBP3, CENPN, SLC35A3,
TMEM64, HEATR5B, OLFML2B, DCAF13, UBR3, PPIG, TTC21B, CARNMT1, CPSF6, SERPINB5, SRSF11, RO60, CMPK1, PHF6, LRPPRC, TOP2A, CUL5, TUBA1B, ZFYVE16, LACTB, PDIA4, RPL36A, CEP112, SF3B1, CEMIP2,
SEM1, ZNF107, SLC39A10, SMCHD1, PMS1, SLF1, LYSMD3, METTL14, MBOAT2, MFAP3L, EME1, THAP2, RCN2, PSMC3IP, CHML, CCNA2, KRR1, MED7, TRIP11, ATP13A3, ERCC6L, NUP37, GALNT1, ZUP1, CHM,
ZBTB11, CHEK1, ZRANB2, SCOC, B3GLCT, CDH6, COPS2, GOPC, MATN3, LMAN1, LLPH, KCTD4, CEP152, H2AZ1, BROX, TEX30, APPL1, MPHOSPH6, ARID4A, FZD6, VPS13A, RTL8A, SLC5A3, KIF14, PPP4R2,
RMDN1, TTPA, FNDC3A, METAP2, KPNA2, SCP2, AP5M1, SLC25A5, SLC39A8, TAGLN, SMC5, ASPM, GPBP1, RBM25, ZBTB37, FAM162A, ANXA8L1, HMGN3, CROT, ZC2HC1A, FOXN2, PRKAA2, POLR2B, GALNT7, SUV39H2,
RAPGEF6, DNA2, ESF1, CRIPT, TMED7, TPP2, STC1, SRSF10, SEMA3C, PAWR, NEDD4, ADGRL2, RBM26, CDKN2C, EDRF1, FER, CYP24A1, SLC25A36, CHAF1A, CEP350, BBS7, RAP2A, UBA6, FZD3, TTK,
CCN2, PLS1, SLFN13, NCAPD3, PTAR1, ARHGEF39, BEND6, SERPINE1, PCF11, YES1, FKBP3, C1QL1, SULT1A4, BNIP2, KRT5, ERI2, MOB4, DDX46, ZNF90, SGO2, PDS5B, ARL14EPL, RBBP6, SCYL2, TYW3,
KIT, POGLUT3, REEP5, ULBP1, SGK3, PPAT, RBBP4, PCDHA4, FAR1, CCDC66, MCM4, SLCO1B1, POLE, TFRC, SPC25, UTP23, GINS1, NPY4R, PROS1, G3BP1, HSPE1, RTL8C, ZNF595, PSMA3, ZNF732,
ARID4B, SYTL2, MYCBP, PSMD12, APC, DHX36, BRI3BP, SLK, MET, TSLIG3B, TIPIN, CENPC, PGM2, PCDHB16, FAM76B, POLD1, PGM2L1, ATM, NOC3L, CWC27, VPS54, BMPR2, NUP160, LBHD1, TBC1D31,
EPM2AIP1, CASP8AP2, ARL6, SHISA2, RECQL4, CGB7, CAPRIN2, ZC3H13, FASTKD1, HNRNPA1L2, FAM25A, POLA1, IKBIP, SEPTIN7, SKP2, FRMD6, BBX, SMC3, CCDC82, TEX9, COX7A1, DYNLT2, APOBEC3F, CHAF1B, WDCP,
PNN, TRMT10C, STMN1, MED4, HNRNPDL, OSGIN2, NXT2, ORC3, CWC22, HAVCR1, DSCC1, PIAS1, MSMO1, CGB2, CREBZF, SLC25A46, PCYOX1, DHFR, LHB, GAS2L3, MATR3, BIRC3, SCEL, ZNF221, RB1,
TPM4, DCUN1D4, RAB9B, CEP295, NAA15, ZNF735, KIF20A, MICU3, NDC1, DDIAS, PPP1CB, UBXN4, BRIP1, SUGT1, KLHL9, RCAN2, PIGA, DHX15, MDH1, TM9SF3, ESM1, TGFBI, TUBD1, ATP11C, CDC45,
OSTM1, MAP7D2, BAZ1A, CALR, CENPH, MIS18A, OSBPL8, GCA, PDCL, KIF11, UBA3, DMXL1, RESF1, DPYD, MFAP1, ALG10B, EIF2A, DCDC2, CDC5L, CENPU, SHCBP1, UCHL3, MID1, JKAMP, RSRP1,
EDIL3, TONSL, DNAJC10, PHTF1, ZNF716, TAF5, AFAP1L2, SNX4, CCBE1, NCBP1, ABCE1, ADGRF1, TMED5, TSLIG3A, RBIS, CPAP, GOLGA4, MOB1A, SLCO1B3, CEP135, SPC24, TTC14, RFC5, ZNF654, AHI1,
SYCE2, ERGIC2, TFPI2, RBM41, DIS3, CDCA2, BRMS1L, TPR, ZW10, DIPK1A, CALM2, NOP58, PPWD1, POLQ, IFT81, YTHDC2, CMAS, ANKRD34B, CRNKL1, AP3M1, NET1, S100A10, BCLAF1, RAD18, RAB27A,
SCLT1, SRSF2, METTL18, IFNE, RP2, VCAN, VTA1, EIF5B, TUBB4B, RANBP2, WDR36, CCDC121, THOC1, SPIN4, POLA2, RBBP8, CRISPLD1, SF3A3, FAM3C, DCK, GUCY1B1, ZBED5, SKP1, POLR1F, GNPDA2,
TCP11L1, ABHD13, DNTTIP2, SELENOT, TXN, EIF4E, ATG4C, VRK1, GBP1, AKR7A3, BAZ2B, PCM1, METTL3, SENP7, ZNF235, UBLCP1, CCNG1, NEK2, ZNF600, DHFR2, DNAAF4, SPDL1, RB1CC1, TMPO, STXBP5,
CDC6, PTBP2, DHX29, CYCS, POLE2, RPA3, CEP192, WEE1, CPLANE1, TEFM, C1GALT1C1, NDUFAF7, SHLD2, LSM3, PRPF40A, NOL11, MKLN1, USP37, SOS2, RIDA, PNRC2, TFPI, SYTL3, SEPTIN10, RUMY1,
CDK2, FBXO5, DIXDC1, MPHOSPH10, HECTD2, POLD3, IMPA1, PDZK1P1, GPAM, CUL4B, TCEAL1, SLC25A40, PNISR, PCLAF, APOBEC3D, LHX1, TK1, SULT1A3, COPB1, NMUR2, DPY19L1, FGF2, IFT88, DHCR24, RASA1,
TCTN2, ARPP19, VPS41, ZNF506, PTPRB, HNRNPA1, OTUD6B, NES, MTRF1, NCAPG2, RFC2, HIF1A, ERCC6L2, ZNF99, MAP4K5, CEP57L1, ZNF780B, CEP170, CAVIN2, LAMTOR3, PHF3, EIF3E, THOC2, RAB27B, CCDC186,
BMI1, LTN1, ESD, GPD2, RWDD4, ATR, TOP2B, SGO1, MYBL2, LBR, ATP2B1, ZNF729, PGM3, PGAM4, UQCRB, BRWD3, ADGRG6, FAM25C, PIBF1, NAT1, SULT1A1, ZNF248, OLFML3, CACYBP, NECTIN3,
PGRMC1, INTS2, PAQR3, RTKN2, ECT2, TICRR, WDR44, PIK3CA, SOCS4, PUM3, UBA5, PI4K2B, PABIR2, BMAL2, DBF4, SULT1A2, CENPI, TM4SF1, DMXL2, MYL6, RFC3, CCDC18, BCKDHB, NBN, KLHL28,
ARHGAP5, NXNL2, SLC2A13, LRRC40, ATRX, WDR76, VRK2, RBM14-RBM4, SRP9, KPNA3, SKA2, LARP4, CENPQ, ADD3, NUCB2, CEP78, BNIP3, NIPSNAP3B, NUDT12, USPL1, UBL3, MCM2, ERBIN, SYNE2, BLM,
COX16, ZFC3H1, TRAM1, TRHDE, HSPA1A, PLSCR4, IL6ST, CLK1, CAPZA2, NFYB, RSRC1, KNTC1, FUBP1, ARHGAP18, ASNSD1, KIF15, SCAF11, CAPS2, NUDT15, PCDHB8, NIPAL1, SHPRH, ANKRD1, SNRNP25, BACH1,
ZNF569, BDH2, WDHD1, TBC1D15, NEMF, HAT1, UFL1, GJA1, IFIT3, ZNF488, ZNF112, PKIA, SVIP, TMED7-TICAM2, ACTB, TBC1D32, CDC25A, NAA25, PARP1, CRYBG1, CEP128, USP15, SLFN12L, MSH2, FAABTP,
LMBRD2, SAMD15, SLC26A2, RAD54L, PDSS1, NUDCD1, COL4A3, GINS4, HPF1, DCLRE1A, DDX18, TLCD4, EIF1AX, FKBP7, RRM1, DCPH1, MTM1, AZI2, NCAPG, ETFDH, PPIP5K2, ATAD2, CD83, VBP1, PDS5A,
RUMY2, RAD50, PANK3, CEBPZ, CIP2A, DENND4C, SLC25A27, CUL2, MMP7, PRPF39, CEP55, UACA, SLC4A7, TMF1, NUDT9, KATNBL1, RNPC3, GMCL2, MMP10, TTF1, BTAF1, TMEM167A, FGFBP1, PLAGL1, VPS36,
SBNO1, OGFRL1, HACD4, KRT17, BLOC1S6, MMP16, SCRN3, LIG1, NDUFA5, USP1, CD46, TMSB15A, NDUFB3, CENPK, NUDT21, MASTL, ZNF143, RASA2, ZNF347, ZDHHC21, CERT1, ANKRD12, RMI1, YY2, ZNF711,
PRIM1, SC5D, HAUS1, BUB1B, VMP1, HOOK1, OXTR, XRCC2, BLTP1, LGALS8, PALS1, RAB11A, ZBTB1, CCP110, FEN1, E2F8, ZC3HAV1, QSER1, IFT80, PYROXD1, VEZT, PRPF4, HSPA14, SESTD1, BCCIP,
ACTR6, LEPR, TUBB2A, RIF1, KIF3A, TMX3, WSB1, BUB1, FLRT3, PRIM2, NCKAP1, CPNE3, ZBTB41, CAND1, CKAP2L, UTRN, ZNF780A, UPF3B, DUT, DNAJC2, CHD9, ELL2, EFCAB7, SENP6, SQLE,
ZNF136, SASS6, ZDHHC17, TRPM7, UBE2T, MCM10, PARPBP, ZNF726, EEF1E1, CEP57, CGB8, SKIC3, NEDD1, GLA, RBL2, GMCL1, REL, C8orf44-SGK3, CEP70, DPY19L4, ZNF493, THOC7, NIN, JRKL, NAP1L3,
CEP97, PRDX3, PCDHB13, BMP2K, NSRP1, ANKRD10, MAP3K7, ITGB1, ZNF182, ROCK1, USP16, N4BP2L2, PBK, CBX3, WASHC4, TTC33, ATAD5, TRIM59, CTR9, DNAJC9, MYO1B, USP34, COX7B, HSPA4L, COMMD8,
CGB1, SLFN12, PLAUR, DYNC2H1, CENPE, EID1, BRWD1, FANCL, DZIP3, PCDHB5, RAI14, PDCD10, FANCB, ADAM9, COMMD3-BMI1, DGKH, CCDC15, CDK6, SMC4, LIG4, FCHO2, TRAPPC1, ITGAV, MTHFD1, CBX5,
IER3IP1, ZNF490, RPEL1, DHX9, VPS50, ZWINT, MPHOSPH9, NABP1, DBI, PCGF5, DYNLT3, INSIG1, RPGRIP1L, MYORG, MAGI3, UEVLD, EOGT, LIN9, BORA, ACSL3, CENPF, GINS3, LEO1, PLCB4, NMU,
TBC1D8B, REV3L, PRR11, GCC2, CAPN2, DCTN6, UFM1, DEPDC7, ZFX, MRE11, ADAMTS1, UFC1, HMGN5, AMTN, ATPSCKMT, CNTRL, ALMS1, HSPA13, RUMY4, LGR4, FANCM, TMOD2, MCM8, MPZL2, TYMS,
USP47, TRIM23, LNPK, ZNF486, GOLIM4, OTULINL, NHLRC2, RSRC2, RCBTB2, SNX2, STARD4, UTP20, DICER1, PRIMPOL, CHRNA5, COMMD10, PSIP1, PARP2, TBC1D19, CFAP47, OAS3, MTBP, KRT14, GXYLT1, NUP107,
ODR4, BIRC2, ARV1, LHFPL6, NUSAP1, SYNJ1, FAM111A, AKR7A2, PGGT1B, USO1, MCM6, ZNF117, IFT74, CFAP44, PRP4K, UTP3, RGCC, PAPSS2, TMEM106B, RPE, ACAT2, USP8, PGAM1, SERTAD4, OBI1,
FRA10AC1, GPATCH11, KDM1B, GMFB, SKIL, PAPOLA, ANAPC4, CRYGS, CD302, SPP1, SLC25A24, ZNF644, RRM2B, RBMS1, P2RY6, KIF5B, BCAS2, RNMT, FAM25G, ALG6, SERINC1, ZDHHC6, AKR7L, B3GNT5, FGD4,
PRPF18, ZKSCAN7, NEK1, SLCO1B7, RNASEH2A, B4GALT6, HSP90AA4P, ATP8A1, TTC3, CRYZ, NSUN3, SLC36A4, ZNF326, DNAJA1, MCM3, PPIL4, MZT1, JMJD1C, MT1X, DEK, EEA1, CENPW, CFL2, SAMHD1, SMIM15,
ARGLU1, DIAPH3, LCORL, G2E3, EEIG2, AP1AR, DCUN1D1, PLK4, MANEA, HMGB1, AGL, UGP2, PIGM, TAF9B, ARL6IP6, ULBP2, UPF2, MAD2L1, HRCT1, C1D, NUP35, APOL2, CTDSPL2, CSTF3, ZNF722,
MMS22L, SRFBP1, GABPA, GBP2, ZBTB6, ELOVL6, SNX13, TUBB, TMEM267, MTHFS, LRIF1, SDC2, HNRNPA2B1, HMGCS1, ADAMTS5, SLC16A9, TRMT11, GRAMD2B, DEPDC1, SCFD1, FYTTD1, SMURF2, FASTKD2, CCDC88A, MSH6,
DLGAP5, P4HA1, ARRDC3, DSN1, PIK3C2A, CKAP2, GTF2H5, EXOSC9, SFN, CNTLN, NUF2, COX20, APOL1, ONECUT2, DONSON, EMC2, SIKE1, CAPZA1, DLD, CERS6, KRIT1, ZBTB33, HSP90AA1, DOP1A, KRABD5,
TWSG1, HLTF, GON7, SPICE1, RASAL2, GINS2, WBP4, ALG10, PIGK, RASSF9, SNRPD3, LMNB1, BDP1, FGD6, GPSM2, ST3GAL6, TRIM34, SMC2, MARCHF7, CAV1, LRRN4, RPL36AL, PRDX1, CALD1, DNAJC13,
LANCL1, DPYSL3, SMARCA5, CDC50A, POC5, CHD1, MTERF2, CTSL, TRMT13, TUBB3, ASB9, EPHA4, MIX23, MANF, ENPP4, TTF2, RICTOR, TBK1, HMMR, AGPS, DTL, NEIL3, TOPBP1, EXOC5, BBS10,
BARD1, ABRAXAS1, AGGF1, FANCI, SGK1, UCN2, ECHDC1, LARP7, SRBD1, CTSV, RIOK2, ZMYM2, MED31, DCAF12L1, CDT1, TSPAN2, EEF1AKMT2, PCDHB7, PJA2, NUDT1, GALNT11, KANTR, ARHGAP11A, RDX, KLHL14,
ORC1, PEX3, EDN2, ZC3H15, MORC3, TCAF1, SPOCK1, PLS3, ALDOC, CEP83, MOSPD2, DIO2, TRIM52, HROB, PLOD2, BCAP29, LUC7L3, MICU2, HNRNPA1L3, TRAM1L1, NT5DC1, NMD3, BTD, GMNN, CIRSR,
NETO2, LPCAT1, OXCT1, APAF1, PAXBP1, SUMO1, HMGCR, CYP1B1, DBR1, THBS1, ABCA5, AKAP5, ARHGAP12, NR2C1, GEMIN2, CCN1, GIN1, ALCAM, IFI44, SUCO, HIBCH, TUBA4A, CCNE2, NAA16, ZDHHC2,
CCNL1, SREK1, TASOR, UGT8, ARL13B, CSPP1, CEP290, PUS7L, ZNF184, STYX, DNAJB14, SFR1, ZNF354B, CCDC138, RAD54B, DDX60, CDC73, EXTL2, NRIP1, GASK1B, LRBA, FAIM, CAMSAP2, MFAP3, VDAC3,
ZFP2, TXNDC9, OXR1, HNRNPH2, PCDH20, ZNF91, ANLN, ZNF665, ESCO2, HSP90B1, MNS1, FANCD2, TLR3, HSDL2, PAK3, TMTC3, SAXO6, WNT7A, AMD1, LRRC58, UHRF1, MT2A, ALDH7A1, RANBP6, HAUS3,
XPO1, ITGB6, DAZAP2, KNL1, ACYP1, RIPK2, CCDC150, BLZF1, MFSD1, INTS8, NEMP1, CETN3, TIA1, CSE1L, FPGT, UAP1, ZNF429, NCAPH, STAG2, DEPDC1B, SNRNP48, CGB5, ZNF420, LTV1, ZMYM1,
RBM14, APOBEC3G, CCDC68, NAT2, TBC1D23, DYNC1I2, SSX2IP, RNGTT, NAE1, TERF1, GGH, STIL, IGFBPL1, KIF20B, CPNE8, ABCB10, TIMM21, RAD17, MTRES1, XPO4, NASP, FRYL, NREP, COMMD6, GLIPR1,
CD68, PRPS2, DCBLD2, TCEAL9, NUTF2, KIAA1143, RTL8B, RFC1, ATG5, UHMK1, LRRC17, MKI67, ZNF484, ARHGAP29, FSTL1, CLSPN, RECQL, PM20D2, PHIP, ATP6V1C1, PKN2, BOD1L1, TMEM123, LYPD6, ANXA8,
CSF2, PCNX4, GPR180, RBL1, ZNF160, ELMOD2, PRSS23, RLF, ULBP3, ZNF679, SDHD, MIER3, PDZK1, ANKRD49, DIPK2A, E2F1, NRGN, PASK, EMP3, MBNL3, MTAP

Study: PMC8802454
